Phenotype: normal RNA level during cellular response to methylglyoxal
Species: Schizosaccharomyces pombe
Database: PomBase single-locus phenotype annotations
Description: A cell phenotype observed in the vegetative growth phase of the life cycle in which the amount of RNA measured in a cell during a cellular response to methylglyoxal is normal (i.e. indistinguishable from wild type). Total RNA or a specific RNA, such as the mRNA transcribed from a gene of interest, may be affected.
Identifier: FYPO:0004350
Synonyms: normal RNA level during cellular response to methylglyoxal during vegetative growth; normal transcript level during cellular response to methylglyoxal
Parent terms: is a normal RNA level during vegetative growth

Genes whose perturbation gives this phenotype (1):
- sty1 (mitogen-activated protein kinase Sty1): sty1delta (deletion, transcript expression level) PMID:16141205
